Gene list: oligosaccharyl transferase activity (GO:0004576)
Species: Caenorhabditis elegans
Database: WormEnrichr library Coexpression Predicted GO Molecular Function 2018
Set type: genes predicted for the term from their co-expression with genes already linked to it

Genes (180):
aat-9, act-2, adr-2, air-1, akt-1, alg-2, algn-2, aph-1, arf-5, ari-1.3, baf-1, bath-42, bub-3, C27F2.10, C55B6.1, cam-1, ccch-5, ccdc-47, ccf-1, cdc-25.3, cdk-1, cdk-4, cdl-1, chup-1, cnep-1,
cpna-3, csn-2, cup-5, cyb-1, cyb-2.2, cyy-1, dhhc-3, div-1, dsh-2, dut-1, edc-3, eif-3.L, emc-5, ensa-1, erd-2.2, ergo-1, exos-8, F13H10.3, F19B6.1, F26H9.5, F40F8.11, F44B9.8, F47B7.2, F56F11.4, fbxl-2,
fce-2, flh-1, flh-3, gadr-2, gfi-3, gip-1, gld-3, gna-2, got-2.1, hda-1, hda-3, hex-4, hlh-2, hsp-3, hst-2, hst-6, htz-1, ify-1, imb-2, imp-1, imp-2, inx-3, ire-1, knl-1, lab-1,
lag-1, let-92, lin-35, lin-53, mau-2, mboa-6, mct-5, mct-6, mel-26, mes-1, mex-6, mig-32, mlh-1, mom-1, mom-2, mom-4, ncbp-1, nfyc-1, npp-19, nrde-3, ostb-1, ostd-1, paa-1, pafo-1, pak-2,
pam-1, panl-3, pap-1, par-6, parp-2, pash-1, patr-1, pbs-7, pcn-1, pdi-1, pdi-3, pdk-1, pgam-5, pgap-1, pigb-1, pigv-1, pink-1, pkc-3, plk-1, pos-1, pri-1, prmt-9, prp-19, prp-39, puf-7,
rad-23, ran-1, rfc-4, rgs-7, ribo-1, rpa-1, rpa-2, rpb-3, rpl-12, rpn-11, rpn-13, rpt-2, rpt-3, rsa-1, rsp-1, ruvb-2, san-1, sec-61.A, sel-1, sel-10, sms-2, sna-1, spn-4, srgp-1, srp-7,
stt-3, sur-6, sut-6, swan-1, swsn-2.2, T16G12.6, tba-1, tba-2, tbb-1, tbg-1, tbp-1, tdp-1, tlf-1, tlk-1, tsp-12, tut-2, ubc-25, ubc-7, ubc-9, ubq-1, vrk-1, wdr-5.1, Y116A8C.20, Y38A10A.7, Y60A9.3,
zen-4, zfp-2, zipt-2.4, zipt-3, ZK686.3
